Organism: Homo sapiens
Source: ENCODE eCLIP, as collected in the RBP Gene Set Collection v1.0
Content: genes whose RNA carries reproducible eCLIP peaks of the protein in the named cell line

Bound RNAs (2305):
CHD1L, ARHGEF7, DBNL, ARGLU1, USP6NL, DHRS3, NACC2, CHCHD6, SNAI3-AS1, SRCIN1, THAP4, CCT6A3P, CTDSPL, EPB41L2, LMBR1, FAM53B, PCCA, CEP72, CLCN7, TNRC6A, NXN, TJP2, FANCA, HSD17B11, EP400P1,
UGGT2, DDX6, PPIL4, NUTF2, CDC5L, SIRT7, MACROD1, KTN1, EEIG1, KLHDC4, RSRC1, VPS13A, SCFD1, ERI3, OTUD3, DLGAP4-AS1, TRRAP, CDYL, ADAT3, TRIM71, PAH, TRNT1, UBP1, SART3, ATP8B1-AS1,
GATA4, BSG, CFI, FBXL19, KLHL24, HIVEP2, PAPSS1, SMG1, PLCG1, SDK1, CNN3, PVT1, RPL21, RFX7, RCOR1, NCKAP1, PHF3, PPP2R5E, FNBP1L, WDR43, CD55, SLC38A4-AS1, ARID1B, FAM193A, ZFAND3,
PPM1H, MALRD1, TMEM140, CLUH, LINC02008, USP22, SMCO4, ITGA6, RPS15A, EHMT1, PKM, PPARD, MTHFS, TUBGCP3, SMAD7, AHCTF1, GCA, N4BP1, AP1AR, ASB1, ENAH, NCOR2, GUSBP11, PSMD14, LRCH1,
NSL1, CHD4, TBC1D14, ZNF695, PHC3, PRKAR1A, PPP2R1B, USP36, ARAP1, APBB2, CAMSAP1, FAM3C, ALG13, CPSF7, FDFT1, EIF4G3, HPN, PAN3, CPD, RNF123, DDX5, SPATA13, RAC1, KDM3A, NCOA6,
FLNB, FAM117B, CYFIP1, ZNF180, STX16, RPL5, TSNARE1, RAB3GAP1, TAF3, USP14, LRP5L, ARB2A, SDHC, AKAP11, PASK, KDM2B, ABCA11P, ZNF512, USP3, WDPCP, ANKMY1, HAGLR, LINC01399, CDIP1, ZNF605,
TMEM245, RNF43, PKN2, MSI2, ACLY, HS2ST1, FEZ2, GBE1, CTBP1, TULP4, PTP4A1, NCAPD3, DDX10, CCDC66, TMCC1, TAOK2, MRPS18A, ADARB1, LDAH, UBE2F, SCN9A, SLC7A5, MINK1, GNB1, RAB35,
RBM12, SNRK, YY1, TM9SF4, FNIP1, IST1, MIR670HG, CDC42, EXOC4, RBM38, SLC38A5, MXD4, LINC01060, ADD1, DIP2B, MAN1A1, TGIF2-RAB5IF, SORT1, NCOA3, TF, PPP2CB, CTPS2, KLF13, PUM2, OGT,
ZNF639, MLLT10, HSD17B12, UBAP1, NUP153, FAM120C, YWHAG, SPEN, ARHGAP18, ATAD2, PPP5C, PTPRF, STX16-NPEPL1, DCAF1, TRABD, ZNF638, ACSS3, MARCHF6, HPCAL1, GREB1, EIF5B, AIG1, ERCC3, SLC25A38, NSUN2,
TEX10, MARCHF7, PDPK1, DELE1, RSPRY1, GPBP1L1, IGF2R, NBAS, ST3GAL2, ZNF384, LINC01909, PPP2R5A, HMGA2, SPTLC1, HDAC1, PABPC4, TRAF3, ZC3H18, XPO6, PIK3R1, E2F3, CFAP97, TMEM144, ABI1, TBC1D22B,
PITPNM2, APMAP, ZBTB34, EPAS1, ILRUN, NINL, MRM1, MAGI2, TIMMDC1, PPP2R2A, TXNRD1, MPHOSPH8, PIKFYVE, SEC23A, CHSY1, WASHC3, ST3GAL6, DAG1, YTHDF1, PTCHD4, FGFR1, ZRANB3, TPM3P9, APLF, NFKB1,
AXIN2, PEX5, SCLY, RBM12B, TNPO3, NPRL3, SARDH, RXRA, CLEC2D, NPLOC4, STK25, ZNF451, STT3B, TRMU, HNRNPF, NHSL1, DZIP1, ASF1A, AMBRA1, JPX, RNF114, PCBD2, GSPT1, ENC1, NR3C1,
LUZP1, BLOC1S5-TXNDC5, SPOPL-DT, PRKAA2, FZD4, NEAT1, ERN1, KIF1B, GAB1, NPDC1, TGIF1, ZFYVE9, PHAF1, RNF10, ACSL4, AFG3L2, DAZAP1, ITPR3, AGAP1, NDUFA10, ARHGAP35, FOXJ3, AEBP2, STK3, MREG,
KANK1, PACSIN2, PTK7, ETF1, DLC1, GTF2I, PSME3IP1, HP1BP3, RAPGEF5, SNX9, RAB43, TSNAX-DISC1, RAB11FIP4, ADCY6, LARGE1, TCF12, NIPBL, AFF4, HDLBP, SLC22A23, AP2A2, NAA15, NKD1, LRP5, HIRA,
SIRT5, BIRC6, SNURF, SEC11A, TRAPPC10, EXD3, SMG1P2, SMARCA1, CBR4, RAD51B, COX7A2L, PPP1R9B, MED25, UNK, HS6ST1, ADORA2B, KLF15, HNRNPK, PRPF18, NTMT1, SRP68, KDM3B, PANK3, NFATC2, SMAD2,
ABTB2, FER, QSER1, BBX, HNRNPU, PPARA, DCAF6, EPS15L1, SLC7A11, PPP1R13B, BCAR3, ARHGAP26, CASP8, RASGRF2, SNX27, UGT2B7, SKP1, FYTTD1, LITAF, ZNF483, FRAS1, HLF, GPT2, UBE2E3, EDEM1,
TEX22, PDPK2P, ELF2, PPP6R2, SLC15A4, ZNF664, LGR4, FTCD, CAPRIN2, CHDH, EXT1, ZNF292, ZBED4, GRB2, BACH1, GDI2, ZFHX3, GALNT11, NADK, GLRX3, CHKA, KRIT1, SNX25, NACA, CFL1,
PHRF1, ADAM9, ERICH1, MRPS9, BCLAF1, MRTFA, GAB2, ZNF652, IBTK, SREBF2, SLC12A4, LINC-PINT, TAMM41, EDA, DNAJC5, ERLIN1, MORC3, SNAP47, HMBOX1, YY1AP1, UBC, DIDO1, PRKDC, HUWE1, ARHGEF12,
ACACA, ANKRD17, GOLGA1, GET4, MCPH1, SS18L1, SF3B3, DCUN1D3, TTC3, FLCN, CYP51A1, VAV2, RALGAPA1, FMC1-LUC7L2, M6PR, AGPAT5, IPO11, GOLGA4, FNDC3B, DOT1L, PYROXD1, SH3YL1, NR2C2, RANBP1, N4BP2L2,
NOP58, PMS1, MTG2, CDK6, DUXAP9, PAXBP1, TIAL1, PXDC1, PLEKHA1, FCHSD2, LARP4B, PISD, POLQ, CRLS1, SMIM7, PHKB, PKP4, SNRNP70, LPIN2, TERT, ATP1B1, PSAP, UBE3A, SIPA1L1, SMAD9,
IGF2BP2, PDS5B, ITGA2, PAXIP1, RAB10, TMEM165, CEP170B, SH2B3, SECISBP2, ITGB1, MFN2, SBNO1, TAF12-DT, ZGPAT, SYN3, TFDP1, MYBL2, PARD3, ITCH, ARHGEF10L, PRORP, TRIB3, TLK1, CYP4F11, WWTR1,
RPN2, LINC00910, TNFRSF21, IGF2, ZNF84, CEBPG, RNASEH1, CREBBP, SMG7, CAPZB, EVA1A, RNF146, DDX17, CPQ, MRPL33, SHB, CHD6, NDUFV2, SDC2, PARAIL, FNDC3A, CTNND1, KAT6A, MAD1L1, SEC63,
ZDHHC17, ADK, MTX2, RPH3AL, ZNF75D, THRB, SH3PXD2A, STIM1, YWHAH, DPH7, ASCC3, ARF1, GLUL, PPP1CB, ERP44, MIPOL1, SCCPDH, CTNNB1, INTS1, SLC39A11, SLC9D1, SMARCA2, FRS2, NELFA, HACD3,
UVRAG, MED27, SETD5, CMTM8, PHF12, RICTOR, CFLAR, PLEKHA8, MAP2K4, UBE2E1, LENG8, SLF1, ZC3H7A, TTC32, ZIM2, EP300, PPP2R3B, SETX, EIF3H, CBFB, SERGEF, MIER1, STRBP, BRD1, SLMAP,
EIF3E, MAL2, TPCN2, TBCD, EGLN2, RPL13A, EPC2, PIAS2, MAGI3, LMF1, NDEL1, AP4E1, CNOT6, MCCC2, PALS2, UBE2G2, ALMS1, KIF13A, MTG1, TYW1, TBC1D16, PSMD11, ZEB1, BRF1, NAA60,
DENND5A, PTMA, ARHGAP12, MIR3142HG, ZDHHC21, GATAD2A, UHRF2, STX6, DEPDC1B, DHX15, FARS2, SMCHD1, SON, PDLIM5, NDUFS4, XPR1, USP24, HSPA4, USP13, GRK5, BRD4, RPS3A, FRMD3, SUGCT, ACOX1,
CNDP2, PSD3, SMOC1, MBD5, CHM, IQSEC1, RIPK1, ACP1, NOPCHAP1, SOS1, SCAP, PRMT2, GCN1, ATXN1, SUGT1P3, APLP2, ANKFY1, TGIF2, SRSF5, GCLC, NPSR1-AS1, MDM4, PRDM2, BLOC1S5, RANBP3,
CHFR, POFUT2, SEC22A, LPP, TYK2, TSKU, NFIA, OSBPL3, ASPSCR1, ABHD17A, SRPK1, SIN3B, CNOT2, RIF1, FTO, ANKLE2, MAN2A1, ZNF331, ZFAT, FAM156A, TBL1X, SLC7A6, DENND6A, ZNF407, TOP1,
PATZ1, TCEA2, ITGB5, SETD4, PIAS1, PHF10, RNF216, SLC35D2, SNHG17, TSPAN14, ABCD1, ZNF235, EXOC6B, CANT1, ZNF609, ADNP, SLC38A1, JADE3, NAA35, PTPRK, BCAR1, DHRSX, EML4, SRSF4, ITPR2,
UPF1, ST6GAL1, WDR4, CRTC2, TTN-AS1, ZC3H3, UBE2H, ZNF780A, EIPR1, NAP1L1, PCSK6, ARIH1, LINC02533, PSMA6, SMARCC1, MAX, RELN, DDX3Y, LMAN2, FARP2, KDM4C, BICRA, FOXRED1, PPP3R1, PDXDC1,
UBE3C, AKIRIN2, R3HDM2, FBXO7, PHIP, AXIN1, C1orf159, C3, JAG1, USP1, SLC19A1, RBMS1, ZNF248, U2AF2, FGFR3, CENPC, LINC00324, STAU1, RPS24, SESTD1, LRP4, HEXA, VPS26A, RPS4Y1, NAPB,
RAB11FIP5, DIP2C, ARID4B, ETV5, SUN1, ZNF680, TDRP, FOXK2, SEPTIN9, PIP4K2B, PWAR5, PPP6R3, ZNF496, ZC3H4, PARN, ZFC3H1, NOS1AP, IMMP1L, KDM2A, PPP4R1, PROX1, SLC35H1, ABHD17B, RPIA, NDUFAF5,
KIAA1328, ARIH2, ATRN, GNAQ, FARP1, RBM4, GOSR2, STRN3, DOCK5, GNAS, IKBKB, ZNF562, SUB1, FAM107B, EEPD1, HIVEP1, NRIP1, DDB1, PRKAB2, SNX29, LEMD3, CRTC1, MIR34AHG, STK32C, L3MBTL1,
MARCHF8, CNOT8, MTUS1, TLN2, VGLL4, SORBS2, SLC4A1AP, ECHDC1, INSR, RNF130, LUC7L2, CUL4A, MTFR1L, MED13L, TXNDC11, ZNF614, ZNF100, SAR1A, CCDC57, SORBS1, ZNF623, DCTN5, MGAT4A, PHOSPHO2, ACSS1,
GPI, CDS2, PARL, AHDC1, SFPQ, ASAH1, SIK3, IL4R, RTN4, HDAC5, SLC39A14, FAM53C, FUS, SLC4A7, MAP3K2, MAGI1-IT1, TGFBR2, STK4, CTDSPL2, CEP83, AKAP8, ZRANB1, UVSSA, ATP5MF-PTCD1, MEMO1,
ZBTB1, DCP2, RPAP2, CDC73, SLC23A2, ITFG1, TAF4, MNAT1, INO80B-WBP1, ESYT2, INSIG2, PRPSAP1, DCAF7, TXNDC5, ZNRF3-IT1, USP48, SAFB2, MORC2, SETD2, RAB11FIP3, TAOK1, NT5DC1, GBF1, CHCHD3, ULK1,
PEG3, SPIRE2, PAK2, ARFGAP2, MRPL19, COMMD10, WWOX, EIF2AK1, RBM6, AMFR, NEDD4L, SIL1, AKAP8L, CARS2, ZNF761, LSM14B, LINC01948, KCNIP2, ZNF644, TBCK, DROSHA, RELCH, PLCB1, HNF4A, TEAD4,
IP6K2, PPIG, CRCP, TBC1D8, DNAJB6, CSNK2A2, AGFG1, SCAF4, COP1, PCGF3, UQCC1, RPL10, CHST3, SORL1, SH3TC1, EID3, ARFIP1, TBC1D22A, EZR, ATAD2B, ABHD12, TCERG1, SPTSSA, MIB1, USF2,
TET3, ZNF217, ARFGEF2, BRD7, SPG7, RAB12, WDFY2, ACTN1, RPS6, TRIO, PTPN1, L3MBTL4, HIBCH, NFKBIZ, RPS6KA3, NCOA4, CSNK1A1, ATAD3B, MKRN2, AP1M1, CSNK1D, NPHP4, NELFB, SUCLG2, SLC2A3P1,
MCF2L, YIPF6, CRYL1, PRR4, BANP, RNF13, PDIA5, PCNT, CMIP, KCMF1, UBAP2, ARHGEF3, CDC7, BOD1, PCGF5, DYNLL2, SDHAP3, ACTR3, DTYMK, CNST, PHGDH, GPATCH2L, SH3BGRL2, NR6A1, SMAD3,
TPTEP2-CSNK1E, WNK2, IGF2BP1, SMG6, CNKSR3, ESRRA, ZNF267, PTPN4, HNRNPLL, CSNK2A1, GAK, MTA1, ZNF133, PLLP, GALNT2, SFSWAP, FBXL20, CTNNBL1, PSMA3, RNASET2, UBE2N, WDR82, CD164, APP, LINC03009,
NLGN4Y, NPAS2, TSC1, CORO7-PAM16, BRK1, KIAA0232, RERE, ZNF780B, SMYD5, TFPI, TRPV1, KMT5B, TTLL4, DEF8, RTEL1, PLEKHB2, HTT, TNFRSF10B, TMEM39A, XRCC5, PTK2, G3BP1, BBS9, ZZZ3, NUDT3,
MTAP, MAPK6, FBXW11, PLPP3, SP3, RABGAP1, NAT10, GMDS-DT, EPN1, RYBP, FOXP1, DLEU1, ZNF444, EP400, BOP1, UBE2Q2P2, PCGF3-AS1, CBL, BORCS5, GALK2, RALGAPA2, UBA6, ANAPC5, R3HCC1L, BAZ1B,
TMEM167A, RYK, PDZD8, TPD52, NUTM2A-AS1, LNCAROD, FUBP3, AVL9, LONP2, TSPAN9, CUX1, ANO6, NHLRC2, RBFA, C8orf33, RPP14, FAM169A, SIRAL2, CABIN1, PKNOX1, USP31, TMBIM6, PDK1, ASXL1, ZNF124,
LRMDA, ARHGEF28, ZNF207, NCK1, MED13, UNC119B, CPM, MGMT, RNF4, CORO1C, FTX, PUM1, KIAA1671, ZNF195, MXRA7, GPAM, IGF1R, CAMTA1, PPFIA1, DAB2IP, LINC01118, XRN2, RAI1, RNF145, MAPK1,
TGFBRAP1, FHIP2B, MBD3, TRAP1, URGCP, ASPH, PEX13, UBQLN1, SOCS7, TRA2B, CCNC, MAPK14, GPHN, NOCT, SCML1, PDCD6-AHRR, RBM14-RBM4, ZFYVE27, ANAPC4, DENND1A, ZCCHC2, TBC1D4, CCDC7, PROSER2, PRKRIP1,
RNASE4, PPP1R9A, ZNF254, BRD9, ZMIZ1, DCTN1, ITSN1, MIR4435-2HG, ARSB, PANK2, TTC6, ING5, ZBTB46, LRRC1, SET, C1RL, RPTOR, USP7, GALNS, PCMTD2, PRPF40A, SAMTOR, MMADHC-DT, ANKRD12, CARHSP1,
UBAP2L, PDLIM1, BRPF3, VPS53, TSLIG1, PPP4R2, HADH, NDUFAF2, RHBDD1, MYH9, NEDD9, ATP6V1C1, MTHFD1L, CLK3, ATIC, SDF4, CMC2, CHD2, BCL2L11, MGA, EDRF1, MLEC, DYNC2I1, NUP93, MUC20-OT1,
PRIM2, MIR1207, EEF1A1, DPY19L1P1, CUL3, RNF213, LINC00662, CNOT3, SLC20A2, TFG, SHANK2, DIS3L2, WDR33, SRRM2, POLR1C, TACC1, GTPBP4, SRBD1, ATXN10, LRIG1, HIF1A, PRKCZ, CTAGE10P, NUP35, CHPT1,
MAEA, CYP4F3, POU2F1, PSMA5, MALSU1, RB1CC1, TAS2R14, P4HA1, TRAPPC12, CDV3, SGMS1, DGCR2, CAB39, TSC22D1, JMY, SLC38A10, GNPTG, MCFD2, COA5, RABGAP1L, GGA2, PACS2, ASAP2, ZNF772, CERK,
SRP54-AS1, PXN, ZBTB35, LSM14A, SYNCRIP, REXO1, EHBP1, UNKL, SFT2D1, ZNF670-ZNF695, DAPK1, EPS8, XRRA1, TMEM181, FBXO46, SLC25A13, BAIAP2, STAG1, SFXN5, C5orf15, TJAP1, C1GALT1, PDSS2, ZNF236, ALDH1L1,
RFFL, ATF7IP2, SCARB1, CMC1, MAGI1, UCKL1, VPS13B, CAMKMT, AP3D1, NUBPL, STARD13, RAB6A, ARID1A, TMEM248, PRH1, LPGAT1, RCC2, DNAAF9, HSP90AB1, TRIM24, DLG1, TXLNGY, KRABD5, GLDC, ZNF564,
BRD2, A2M, AK4, WDR70, NOL11, CTPS1, FBXL4, VEGFA, HNRNPM, ADIPOR2, LHFPL2, NDUFS6, CEP192, TASP1, PRAG1, LRBA, KIAA1191, MTREX, WDR27, DCUN1D4, INTS6, ELK4, THOP1, ATP13A3, ATP6V0A1,
MGAT5, PSMB7, RCL1, ACBD6, TRIM28, MRPL50, NUP214, ZMYM2, TRAM2, PCMTD1, CRK, TCF3, NDUFAB1, ATRX, FAM168B, MECP2, PIEZO1, RBFOX2, CDR2, ST7, SUPT3H, KDM4B, PSMD12, FKBP1A, VDAC1,
ZFHX2-AS1, HIBADH, OARD1, WDR35, TLK2, LGALS8, KIAA1958, TTC7A, EIF4G1, INO80D, UXS1, AKAP10, PRR12, ARHGAP21, ISY1-RAB43, EPS8L2, RPS9, SMYD3, FOXO3, AKAP17A, RPL32, SSBP3, GLS, PHACTR4, ATXN2,
ELP3, GPR107, ZNF516, TMEM243, TMEM131, CREB3L2, SAP130, TPTEP2, SETD3, ZNF121, NECAB3, TRAPPC9, RAPGEF1, STK26, FOCAD, TCFL5, TM7SF3, RASA1, HIPK2, SZRD1, RPS27L, TRPC4AP, TAS2R4, KALRN, ROBO1,
MERTK, RIC1, CHTOP, WDR5, MTCL2, RBM14, ZNF148, CLEC16A, UGT2A3, LCOR, USP46, SRFBP1, FBXL17, SLC2A9, TTC21B, CKMT2-AS1, RAB4B-EGLN2, ASS1, REV3L, ATP9B, ZNF775, ATG4B, IMMP2L, FMNL2, MED15,
MAP3K4, WDR48, MRPS6, LONP1, NSRP1, USP10, UBXN7, YBX1, ACSM3, BLCAP, INVS, TTC28, DUSP16, HAGH, TOP2B, AFG2A, CAPN15, AKT1, RNGTT, ZFR, LRPAP1, CDK5RAP2, GTPBP10, TASOR2, NEK6,
CHST15, SOCS6, NHERF1, CLPTM1, ZNF787, ZNF721, MLLT3, ZSWIM5, URB1, TBC1D9B, PRKCA, PHF21A, ZFP91, ZNF706, ASMER1, MRPL3, ZNF518A, CSNK1G2, GSR, ATP7B, GID8, PAM16, LDLRAD4, FAT1, ANXA7,
MAP4K3, JAK1, FOXN2, BMF, VWA8, RAD21, COA1, SRPK2, NDST1, SND1, VDAC2, RFX3-DT, DHX38, SEC31A, TBC1D15, GARS1, SH3D19, PHF5AP5, GLUD1, RAF1, MSL2, NOL10, SLC5A3, LBR, RBL2,
NF1, MED14, ANKRD13D, PICALM, OSBPL2, ST7-OT4, HDAC4, HISLA, PSMB1, FXR1, CERS6, NUDCD3, ACVR2A, SPPL2B, ETV4, USP9Y, AGPS, DNASE1, VPS54, KDM1A, DEK, ACSF2, PPP6R1, PTPN18, MAP4K3-DT,
LRP6, NCOA1, STK35, DISC1FP1, EMC8, IL4I1, KIF16B, ANKRD18A, MSANTD2, ERVK13-1, CTNNBIP1, NDRG1, ZMYND11, DNA2, KIAA0753, TARBP1, WDFY1, COQ8A, MAML2, STMP1, KPNA6, ACTR2, FIGN, GTF3C2, KANSL3,
YAP1, OPRL1, MYO1B, PRMT2IP, CARS1, DGKD, FLJ42393, SCML2, CLOCK, NR5A1, OSMR, G2E3, USP33, NFIX, SQSTM1, TBCA, BNIP3, UGP2, RABGEF1, ATP2C1, SPIN1, NAXD, DOCK4, ELP1, MGAT1,
QRICH2, DOCK1, SERINC5, LETM1, EPN2, UBE2D3, ZNF778, EPB41, SBF2, GAS2, USP42, TVP23C-CDRT4, PRPSAP2, TMEM18, PTP4A3, LSS, PEG10, FBXO22, RPRD1B, MTMR9, TOX3, CLK1, ERC1, RASSF3, MGME1,
DCAF8, CNNM3, MAT2A, EPB41L5, MTSS1, HS3ST3B1, BCL6, TNRC6B, ETV6, DLGAP4, CHID1, SPDYA, DAGLB, KLC1, SNORD108, PCBP1-AS1, GNG4, ARID2, SYNJ2, RPRD1A, AMBP, CKAP5, XXYLT1, ATPSCKMT, TANGO2,
UBE2O, RBM26, STXBP4, OGA, AUH, NNT, AMPD2, BCR, PRRC2C, DCDC2, BABAM2, C22orf39, ERI2, FMO5, UCK2, IFT54, SARNP, SSU72, OAZ1, SPRED2, RANBP9, ZNF592, CEP164, THADA, TMEM123,
VOPP1, STK24, PMM2, CDCA2, ZNF91, IQGAP2, CCNY, SCMH1, PAFAH1B1, CYB5A, UBR3, BTBD3, AKAP13, TBL1XR1, NACC1, WDR45B, ZNF212, ZNF746, CAAP1, SPRY2, SNX14, F2, CUL1, METTL16, UTRN,
CCNL1, SGTA, KCTD3, FBXO38, USP32, PSMF1, DENND5B, PINX1, SHROOM1, DNAJC3, HELLS, MROH1, PEX26, RREB1, ATP1A1, UBE2L3, ZHX2, MBTPS1, MANBAL, SLC22A3, IRF2, ATP11A, CCDC91, OSBPL9, PIGG,
SMG5, SNTB1, POM121, YEATS2, COG3, MAP3K1, MCU, ADGRA3, NGEF, GK, TNS3, NCAPG2, KHDRBS1, CHST12, MZF1-AS1, GTSE1, LAPTM4B, ZXDC, SINHCAF, PDE8A, NUP62, SEPTIN2, TNKS, IL1R1, RNU11,
CALU, ALOX12P2, OLA1, TRAK1, SH3GL1, QTGAL, REPS1, COG5, CRIM1, LTV1, FOXO1, RPS14, GPC6, SNRPN, ZNF789, AFG3L1P, SMAD5, ARHGAP29, UBAC2, MTA3, UBE2I, FBL, SAMD5, DISC1, KAT6B,
NCOA5, RSF1, PARD6G-AS1, NCOR1, ALCAM, MTHFSD, SEPTIN10, EEF1D, CYP4F2, H6PD, ARHGAP32, SASH1, LAMP1, SPON2, MIER2, PI4KA, FBH1, ZNF44, KIZ, MAN1A2, TMED5, LIMS1, RTEL1-TNFRSF6B, HGD, AGPAT3,
DCTD, ZNF551, TXLNA, UBN1, DGLUCY, ATXN7, PLEKHA7, XPO1, CYB5B, PTBP1, SLC19A2, SHPRH, ARL8B, RBM19, TENT2, KYNU, DLG5, KIAA0319L, GTPBP1, LRRC8D, PRELID2, YBX3, RGS3, MICAL3, D2HGDH,
ASAP1, TGFB1, ACSF3, CEP43, CYTH1, UBALD1, UBE2K, PNRC1, TRIM44, ASXL2, IDI1, PSKH1, JARID2, RALB, PCNX1, EIF3G, P4HA2, SPATS2L, DYNC1LI2, AFDN, TRAF2, SPRY1, SENP7, AGBL5, LINC02937,
SELENOI, ST20-MTHFS, RRBP1, ZKSCAN2-DT, PDE3B, CHN2, GOLGA3, CARD10, SNX13, ZNF274, MBNL1, HLCS, CTIF, DTD1, QRICH1, DDI2, RBM33, RBM34, EMC2, RPL22, ADAM10, CHLSN, ATL2, TUBGCP2, INPP5F,
VAPB, URGCP-MRPS24, ZMYND8, FAM120B, BMPR1A, URI1, CCNT1, EIF3B, IMPA2, RBPJ, TAB2, SP140L, RAB5C, PEX14, RRP1, VKORC1L1, MVB12B, GATAD2B, SSR3, WBP1L, SCYL2, HELZ, TJP1, MAP4K4, PCID2,
MYO5B, TYW3, BCAS3, STARD7, HECTD1, DEAF1, ACSL3, USP34, UBFD1, SVIL-AS1, LMAN1, GLCE, SQLE, DNAJA2, CCDC144NL-AS1, UCHL5, THUMPD3-AS1, RER1, TLE1, SPRY4-AS1, HNRNPC, TYMS, LRRFIP1, PTTG1IP, BIRC2,
CDC14B, SLC25A37, SOBP, AKT2, ANKRD10, ANKS1A, RHOA, TRAPPC8, SLC7A1, SUMF1, LAMC1, NECAP2, CCDC93, PLEKHM3, AOPEP, INO80, PCM1, ZNF33A, HTD2, EIF2S2, ABCA1, ZNRF1, VAPA, WDR37, CDC42BPB,
ARL17A, ZNF266, KDELR2, FBXO31, DDB2, DPY30, SBNO2, DGUOK, TBC1D2B, DCUN1D5, RAP1GAP, ANKRD28, VPS37A, REV1, SEC61G, LRPPRC, GLMN, C19orf48P, CCDC12, EEF1E1-BLOC1S5, CCNT2, ZNF507, LARP1, RHOQ, PTPRG,
RAD23B, MARK2, FHIP1A, PTBP2, SPTBN1, MOCS1, EOLA2-DT, POGZ, ZFAS1, PTPRM, RFLNA, ANKRD11, ZCCHC14, HNMT, USP40, GIGYF2, ZDHHC7, LINC00511, NPM1, SH3BP4, ORC4, NFYC, MIR4713HG, NAPEPLD, PURA,
CLSTN1, DOK6, EIF3L, KDM7A, WAC, CCDC85C, ITGA1, ETS2, KDM6A, RGS12, NFE2L2, NCOA2, ZNF277, CELF1, PITPNA, RFC3, WDSUB1, TOLLIP, SETD1A, PDCD6P1, CTDP1, SUGT1, FAM20C, MRPL14, ZNRF3,
SCAF8, DCUN1D2, GUK1, DNAH14, ACTN4, BMS1P20, NBR2, CDH2, EPM2A, ERCC2, ALDH4A1, EMSY, NFATC3, OTUD5, UBR5, CLMN, KIAA1217, PHLPP1, AKAP1, RHBDF2, BRWD1, RRN3P3, DYRK1A, MSH3, VIRMA,
LAMB1, DTX2, MARK3, KLHL23, NPTN, KIF2A, SKI, KCTD5, ZBTB4, MED26, PPP3CA, FOXK1, PTCD1, CHPF2, BMS1P1, CDK13, RAPGEF2, CALCRL-AS1, TMED3, TMLHE, RANBP10, COPS7B, SPIDR, NAP1L4, CENPM,
GMDS, SERPINB6, CHD7, TOMM40, ATP13A1, TCF7L2, GRB10, PSME4, CRAMP1, UGGT1, ZNF700, IPPK, INS-IGF2, BLTP3A, CREM, CD46, PTDSS2, EEFSEC, KANSL1, MAFG, MMD, WDR59, SLC39A9, CMSS1, BMS1,
NISCH, CLPTM1L, NOB1, ELL2, PDE4D, TRIP12, XGY2, ILF3, LRRC40, PGS1, UBE2J2, MIR595, POLE4, MAPRE1, DNAAF5, RPRD2, MGRN1, COL22A1, TCEA1, DDX3X, CHMP4B, SLC12A7, ZCCHC7, STAU2, SCAMP4,
REST, C9orf85, ZNF782, BAIAP2L1, ARHGAP5, PAWR, NFRKB, ANG, GNA12, ZNF117, SNHG14, PLD1, ITGB1BP1, FIP1L1, EXOC7, HDHD2, COL27A1, WASF1, NSD2, ARHGAP17, CPNE1, CIRSR, RAB1A, SURF4, HMGCS1,
DGCR8, B4GALT5, CTNNA1, IGF2BP3, FBXL5, MAPKAPK2, ENTPD6, SLC47A1, AGAP3, SOX5, TFB1M, ETNK1, ZNF682, RAB7A, ADCY9, AURKA, SAMM50, FHIT, CADM1, FANCL, OVOL2, RPL4, MBTD1, MIA2, DICER1,
MLLT1, TEAD3, ASGR2, CFDP1, TPD52L2, CHASERR, FBXW4, POLR3E, PRDM10, SNX5, SELENOO, TTC39B, TMEM135, JMJD1C, RPS7, WDR1, HSPA9, MOSMO, FAM171A1, AMD1, ASH1L, PHYHIPL, PPP2R2D, PTEN, WDR20,
RMND5A, MAST2, INPP5A, SSBP1, SMURF1, MEGF6, ZNF283, MGST2, COX6C, FBRSL1, OSBPL10, FBXW7, POR, CCSER2, TTL, MORF4L1, SMBD1P, QKI, FSIP2-AS1, RALY, PEAK1, GPC3, ADNP2, SLC25A26, COL18A1,
HMGCR, PUM3, PTPRN2, PDCD6IP, MACF1, TNRC18, FOXN3, CTTN, PHF20, FNIP2, FAM120A, CLASP1, EIF4B, UBA2, HERC2, UBE2F-SCLY, RAB28, LAMA5, MKLN1, QSOX2, CCDC138, C2orf72, KLHDC10, CHD9, PSPC1,
CLASP2, AGO2, WWC2, TGFBR3, TENT4A, SEC16A, ZNF7, SOCS5, GSE1, INPP4A, TACC2, ADPGK, PDCD6, SEC14L1, PRRC2B, TSPAN7, PRMT7, CNIH1, RALGPS2, FAN1, EIF4G2, HSD17B4, MICA, RRAS2, RPS10-NUDT3,
BRD3, ZNF672, AHSA2P, KIFC3, ERBIN, RPS6KC1, ANXA2, PRPF6, STX8, RBPMS, DMXL1, PHF14, NUTM2B-AS1, CLASRP, LPIN1, MTMR12, ZNF337-AS1, GCC2, ELL, KIAA0930, WAPL, GPBP1, EVI5, ABCD3, ZFP91-CNTF,
VCP, FBXO11, HAPSTR1, ROCK2, STK39, ZFAND2A, MAP3K14, PELP1, ARHGEF18, SAMD4A, RPS29, USP9X, FZR1, FAF1, CANX, SLC66A2, CBFA2T2, KDM5D, MATR3, TBC1D5, EGLN3, YWHAE, ATM, SIAH1, HCG18,
MAN1B1, GSK3B, TEAD1, FRYL, CENPO

RNA-binding protein and cell line: HNRNPM HepG2
